resistance to chemicals: decreased (molasses)
Saccharomyces cerevisiae S288C, Saccharomyces Genome Database phenotype annotations

Parent terms: is a resistance to chemicals: decreased

Genes whose perturbation gives this phenotype (1):
- RTM1: null, classical genetics PMID:7672593
